positive regulation of endoplasmic reticulum stress-induced intrinsic apoptotic signaling pathway
Bos taurus, Gene Ontology annotations

Any process that activates or increases the frequency, rate or extent of an endoplasmic reticulum stress-induced intrinsic apoptotic signaling pathway.

Identifier: GO:1902237
Synonyms: positive regulation of apoptosis in response to ER stress; positive regulation of apoptosis triggered by ER stress; positive regulation of endoplasmic reticulum stress-induced apoptosis; positive regulation of ER stress-induced apoptosis; positive regulation of intrinsic apoptotic signaling pathway in response to endoplasmic reticulum stress; positive regulation of intrinsic apoptotic signaling pathway induced by endoplasmic reticulum stress
Parent terms: is a regulation of endoplasmic reticulum stress-induced intrinsic apoptotic signaling pathway; is a positive regulation of response to endoplasmic reticulum stress; is a positive regulation of intrinsic apoptotic signaling pathway
Regulates: positively regulates intrinsic apoptotic signaling pathway in response to endoplasmic reticulum stress
Aspect: biological process
Evidence codes: IBA biological aspect of ancestor; IEA electronic annotation; ISS sequence or structural similarity

Genes annotated directly (2):
- RNF183 (ring finger protein 183): involved in, ISS; IBA
- SIRT1 (sirtuin 1): involved in, IEA
